# abolished chitin synthase activity

Organism: Schizosaccharomyces pombe
Source: PomBase single-locus phenotype annotations

A molecular function phenotype in which chitin synthase activity is absent.

Genes whose perturbation gives this phenotype (1):
- chs1 (chitin synthase I): chs1delta (deletion, Enzyme assay data) PMID:10632879

Identifier: FYPO:0006492
Synonyms: chitin synthase activity abolished
Parent terms: is a abolished catalytic activity; is a abnormal chitin synthase activity
